ganglion
Mus musculus, Alliance of Genome Resources curated wild-type expression

Identifier: EMAPA:32846
Parent terms: part of nervous system
Child terms with annotated genes: central nervous system ganglion (3855); tail ganglion (71); peripheral nervous system ganglion (3883); sensory ganglion (3783)
Aspect: anatomical structure
Further genes annotated only to more specific terms: 4516

Genes expressed here (43):
- Akt1 (Akt serine/threonine kinase 1): (TS20, immunohistochemistry) PMID:16287854
- Akt3 (Akt serine/threonine kinase 3): (TS20, immunohistochemistry) PMID:16287854
- Amelx (amelogenin, X-linked): (TS23, immunohistochemistry) PMID:19097165; (TS22, immunohistochemistry) PMID:19097165; 3 more
- Atp1a3 (ATPase, Na+/K+ transporting, alpha 3 polypeptide): (TS17, RNA in situ) PMID:8203495
- Bcs1l (BCS1 homolog, ubiquinol-cytochrome c reductase complex chaperone): (TS27, immunohistochemistry) PMID:17049929
- Cand2 (cullin associated and neddylation dissociated 2 (putative)): (TS18, RNA in situ) PMID:12207886
- Capn5 (calpain 5): (TS22, knock-in reporter) PMID:14749380
- Chd7 (chromodomain helicase DNA binding protein 7): (TS20, RNA in situ) PMID:16207732
- Cyp17a1 (cytochrome P450, family 17, subfamily a, polypeptide 1): (TS26, immunohistochemistry) PMID:7588260
- Eml4 (echinoderm microtubule associated protein like 4): (TS23, RNA in situ) PMID:17196341
- Fam107a (family with sequence similarity 107, member A): (TS28, RT-PCR) PMID:20298674
- Gaa (glucosidase, alpha, acid): (TS28, RNA in situ) PMID:10233847
- Gap43 (growth associated protein 43): (TS19, RNA in situ) PMID:12106019
- Hoxa4 (homeobox A4): (TS19, RNA in situ) PMID:2889208
- Itga4 (integrin alpha 4): (TS20, RNA in situ) PMID:8522070; (TS24, immunohistochemistry) PMID:8522070; 2 more
- Itga6 (integrin alpha 6): (TS20, RNA in situ) PMID:8573717
- Kif26a (kinesin family member 26A): (TS22, RNA in situ) PMID:19914172; (TS20, RNA in situ) PMID:19914172
- Map7 (microtubule-associated protein 7): (TS24, RNA in situ) PMID:9745708; (TS22, RNA in situ) PMID:9745708; 1 more
- Mapk1 (mitogen-activated protein kinase 1): (TS17, immunohistochemistry) PMID:12925581
- Mapk3 (mitogen-activated protein kinase 3): (TS17, immunohistochemistry) PMID:12925581
- Ncoa6 (nuclear receptor coactivator 6): (TS27, RNA in situ) PMID:10681503
- Npas1 (neuronal PAS domain protein 1): (TS26, immunohistochemistry) PMID:17110583
- Ntrk1 (neurotrophic tyrosine kinase, receptor, type 1): (TS22, immunohistochemistry) PMID:31221560
- Pcgf1 (polycomb group ring finger 1): (TS22, RNA in situ) PMID:34321999
- Pcp4 (Purkinje cell protein 4): (TS25, RNA in situ) PMID:12609609
- Pou4f1 (POU domain, class 4, transcription factor 1): (TS28, immunohistochemistry) PMID:8645597
- Ppp1r14a (protein phosphatase 1, regulatory inhibitor subunit 14A): (TS25, immunohistochemistry) PMID:19437030
- Prickle1 (prickle planar cell polarity protein 1): (TS20, RNA in situ) PMID:16487141
- Retreg1 (reticulophagy regulator 1): (TS22, RNA in situ) PMID:19838196
- Retreg2 (reticulophagy regulator family member 2): (TS22, RNA in situ) PMID:19838196
- Retreg3 (reticulophagy regulator family member 3): (TS22, RNA in situ) PMID:19838196
- Scpep1 (serine carboxypeptidase 1): (TS20, immunohistochemistry) PMID:16461364; (TS23, immunohistochemistry) PMID:16461364; 2 more
- Smad3 (SMAD family member 3): (TS23, RNA in situ) PMID:11231077
- Sod1 (superoxide dismutase 1, soluble): (TS25, immunohistochemistry) PMID:18716442; (TS26, immunohistochemistry) PMID:18716442; 4 more
- Sostdc1 (sclerostin domain containing 1): (TS21, RNA in situ) PMID:14623234
- Tango2 (transport and golgi organization 2): (TS21, RNA in situ) PMID:8268909
- Tfap2a (transcription factor AP-2, alpha): (TS20, RNA in situ) PMID:7750631
- Tlx2 (T cell leukemia, homeobox 2): (TS16, RNA in situ) PMID:7747804
- Tlx3 (T cell leukemia, homeobox 3): (TS16, RNA in situ) PMID:7747804
- Tubb3 (tubulin, beta 3 class III): (TS19, immunohistochemistry) PMID:30390611; (TS15, immunohistochemistry) PMID:30390611; 1 more
- Uchl1 (ubiquitin carboxy-terminal hydrolase L1): (TS20, immunohistochemistry) PMID:19914172; (TS22, immunohistochemistry) PMID:19914172
- Uri1 (URI1, prefoldin-like chaperone): (TS23, immunohistochemistry) PMID:9878255
- Usp48 (ubiquitin specific peptidase 48): (TS26, immunohistochemistry) PMID:25575566
